Organism: Homo sapiens
Source: Enrichr library ENCODE Histone Modifications 2015
Set type: genes marked by a histone modification in a cell type, from ChIP-seq
Resource: http://genome.ucsc.edu/ENCODE/downloads.html

Genes (2000):
AAR2 AARS1 AARS2 AASDH ABCA7 ABCB8 ABCC4 ABCD4 ABHD14B ABHD15 ABITRAM ABLIM2 ACAD8 ACADS ACAP1 ACBD5 ACER2 ACKR3 ACOT8 ACP2 ACRBP ACTR1A ACTR3C ACTR5 ACYP1
ADA ADAT2 ADCY9 ADGB ADGRD1 ADH5 ADHFE1 ADPRM AFG1L AGBL3 AGER AGFG2 AGK AGPAT4 AHSA1 AIDA AIMP2 AIP AKIP1 AKR7A2 ALDH18A1 ALDH1B1 ALDH3B1 ALDH6A1 ALDOA
ALG1 ALG10 ALG10B ALG11 ALG12 ALG2 ALG3 ALKBH2 ALKBH3 ALKBH4 ALKBH6 ALKBH8 ALYREF AMDHD1 AMIGO3 AMN1 AMZ2 ANAPC1 ANAPC11 ANAPC2 ANKRA2 ANKRD18A ANKRD26 ANKRD30BL ANKRD39
ANKS3 ANKZF1 ANO10 ANO5 AP1S2 AP3M2 APBA3 APBB3 APEH APEX1 APEX2 APH1B APLF APOBEC3B APOBEC3C APOBEC3F APOBEC3G APOL1 ARFIP2 ARHGAP10 ARHGAP4 ARL1 ARL3 ARL5C ARMC1
ARMC2 ARMC5 ARMC7 ARMCX1 ARMCX3 ARMCX5 ARMCX5-GPRASP2 ARSA ASCC2 ASTE1 ATAD5 ATE1 ATF7IP2 ATG2B ATG4D ATG9A ATIC ATOSA ATP1A1-AS1 ATP5MC1 ATP5ME ATP5PD ATP5PF ATP6V0A2 ATP7B
ATP8B3 ATRIP AUP1 AVEN AVPI1 B9D2 BAIAP2 BANF1 BAX BBLN BBS1 BBS12 BBS7 BBX BCCIP BCDIN3D BCL10 BCL2L12 BCL7C BCL9L BCOR BDH2 BDNF-AS BECN1 BET1L
BEX4 BICD1 BICRAL BLOC1S5 BLOC1S5-TXNDC5 BLVRB BMPR2 BMS1 BNIP1 BOLA1 BOLA3 BOLA3-DT BORCS8 BORCS8-MEF2B BPNT1 BRCA1 BRD8 BRICD5 BRIX1 BROX BRWD3 BSCL2 BST2 BTBD2 BTBD6
BTD BTN2A2 BUD23 C10orf95 C11orf42 C11orf68 C12orf43 C16orf95 C17orf100 C18orf54 C19orf25 C19orf47 C19orf53 C1GALT1C1 C1orf216 C1orf50 C20orf96 C22orf23 C2CD3 C2orf42 C2orf76 C3AR1 C4orf46 C5AR2 C5orf22
C7orf25 C8orf33 CABIN1 CACNA2D4 CAD CAMKMT CAMTA2 CCDC121 CCDC122 CCDC124 CCDC126 CCDC13 CCDC138 CCDC142 CCDC146 CCDC15 CCDC167 CCDC171 CCDC22 CCDC25 CCDC34 CCDC43 CCDC59 CCDC7 CCDC86
CCDC87 CCDC88B CCNB1IP1 CCND3 CCNL2 CCRL2 CCS CCT2 CD151 CD200 CD99P1 CDC45 CDC6 CDIN1 CDK14 CDK2 CDK2AP1 CDK4 CDK5 CDK5RAP3 CDKL5 CDKN2A CDPF1 CENATAC CENPB
CENPI CEP104 CEP131 CEP162 CEP290 CEP57L1 CEP72 CES1 CFAP298 CFAP36 CFAP57 CFAP97 CFD CFDP1 CFL1 CFL2 CHAF1B CHCHD10 CHD9 CHEK1 CHFR CHKB CHKB-CPT1B CHMP2A CHST10
CHTF18 CIAO3 CIAPIN1 CIPC CISD2 CIT CITED4 CLCF1 CLCN2 CLCN5 CLCN6 CLDN23 CLEC11A CLEC12A CLPP CLPTM1L CMAS CMPK2 CNPY4 CNTD1 COA3 COG1 COG7 COMMD1 COMMD4
COMMD7 COPG2 COPRS COPS6 COQ4 COQ5 COQ6 COQ9 COX11 COX15 CPNE3 CPSF4 CRELD1 CRELD2 CROT CRYL1 CSTF2 CSTPP1 CTIF CTNS CTSA CTSK CTSO CTTNBP2NL CUEDC2
CUL7 CUL9 CUTC CWC15 CWF19L2 CXCL1 CXCL2 CXCR1 CYB561A3 CYB5A CYB5R1 CYBB CYBRD1 CYCSP52 CYP2S1 CYP2U1 CYP4V2 CYTH3 DAP3 DAPK3 DBF4B DBI DCDC1 DCTN2 DCTN3
DCTN4 DCUN1D3 DCUN1D5 DDIT4 DDO DDX1 DDX10 DDX11 DDX12P DDX19A DDX60 DEAF1 DELE1 DENND1C DENND2B DENND2D DENND6B DEPDC7 DERL2 DESI1 DFFB DGCR6L DHODH DHPS DHRS12
DHX34 DHX37 DHX38 DIS3L2 DMAC1 DMAP1 DMTF1 DNAAF8 DNAH3 DNAJA4 DNAJB4 DNAJB9 DNAJC16 DNAJC17 DNAJC24 DNAJC27 DNAJC27-AS1 DNAJC30 DNAL1 DNAL4 DOHH DOK3 DOLK DPAGT1 DPCD
DPEP2 DPH2 DPH3 DPH5 DPH6 DPP3 DPY19L4 DPY30 DRAP1 DRC12 DRC9 DROSHA DSN1 DTD1 DTD2 DTX3L DTYMK DUS1L DUSP14 DUSP18 DXO DYNC2I1 DYNLT2 DYNLT2B DYNLT3
EBLN3P EBNA1BP2 EBPL ECE2 ECM2 ECSIT ECT2 EDF1 EEF1A1 EEF1AKMT3 EFCAB6 EFEMP2 EID2B EID3 EIF1AD EIF1B EIF2AK2 EIF2AK4 EIF2B1 EIF2B2 EIF2D EIF3D EIF3G EIF3I EIF4G2
ELANE ELOF1 ELP1 EMBP1 EMC1 EMG1 ENDOV ENG ENO3 ENOSF1 ENPP4 ENTPD3-AS1 ENTR1 EOLA1 EOLA2 EPB41 EPHB3 ERAL1 ERAP2 ERCC1 ERCC2 ERCC4 ERCC6L ERG28 ERGIC3
ERI3 ERLIN2 ERMAP ERMARD ESF1 ESS2 ETAA1 ETF1 ETFDH ETFRF1 ETHE1 EXD2 EXO1 EXO5 EXOSC8 EXOSC9 F13A1 F3 FAABTP FAAH FAAP100 FADS1 FAHD1 FAM114A1 FAM161B
FAM185A FAM193A FAM220A FAM24B FAM24B-CUZD1 FAM76A FARS2 FASTK FAU FBRS FBXL19 FBXL6 FBXL9P FBXO4 FBXO43 FBXO48 FCGR2A FCHO1 FCN1 FCSK FFAR2 FGF11 FGFBP3 FHIT FICD
FITM2 FKBP11 FKBP14 FKBP1AP1 FKBP3 FKBP5 FKBP7 FKBPL FKTN FLJ21408 FLJ30679 FLJ33065 FLJ42393 FLJ90757 FLVCR2 FLYWCH2 FOXO4 FPGT FPGT-TNNI3K FRG1BP FRRS1 FRS3 FSBP FSD1L FTL
FTSJ3 FUCA1 FUT7 FZD5 GAA GAB3 GABPA GABPB2 GADD45GIP1 GALNS GALNT1 GALNT6 GATB GATD1 GBGT1 GCDH GCLM GEMIN2 GEMIN5 GEMIN6 GET3 GFM2 GFUS GHDC GIN1
GINS4 GIT1 GK GLA GLI4 GLO1 GLOD4 GMPPA GNB1L GNG7 GNPDA1 GNPDA2 GOLGA1 GOLPH3L GOLT1B GON7 GOT1 GPAA1 GPKOW GPN1 GPR162 GPS1 GPX4 GRPEL2 GRWD1
GSK3A GSS GSTM4 GTF2H1 GTF2H2C GTF2H2C_2 GTF2H3 GTF2H5 GTF3C1 GTF3C3 GTF3C6 GUSBP4 H1-0 H1-4 H2BC15 H3C6 HACD2 HACD3 HACE1 HACL2 HAGH HAL HAUS5 HDAC6 HDAC8
HDGFL2 HDHD3 HECTD3 HECTD4 HELZ2 HEMK1 HENMT1 HEXD HHEX HILPDA HINFP HIRIP3 HLA-DQA1 HLA-DRB5 HLA-DRB6 HLA-H HMG20B HMGCL HMOX2 HNRNPA1L2 HNRNPA2B1 HNRNPH2 HOMER3 HPS4 HROB
HSD17B10 HSPA1L HSPA8 HSPBP1 HTATIP2 HTATSF1 HTRA2 HUS1B HYPK IAH1 IDH3B IDH3G IER5L IFI27L2 IFI35 IFI6 IFITM2 IFITM3 IFRD2 IFT122 IFT172 IFT20 IFT27 IFT52 IFT56
IFT57 IL10 IL27 IL27RA IL2RG IMPA1 INE1 INE2 INO80E INPP5E INPP5K INTS15 INTS3 INTS6 IQCC IQCK IRF3 ISG15 ITFG2 ITGAV IVD JMJD4 JMJD7 JMJD7-PLA2G4B JOSD2
KARS1 KAT14 KAT8 KATNB1 KATNIP KBTBD6 KCNK13 KCTD13 KCTD15 KCTD18 KCTD2 KCTD5 KDELR1 KDM4D KDM8 KEAP1 KIAA0586 KIAA1191 KIAA1328 KIF14 KIF20A KIF3B KIFAP3 KLHDC4 KLHL26
KLRG1 KMT2D KMT5C KPTN KRABD3 KRABD4 KRI1 KRT10-AS1 KXD1 L3MBTL2 LAMTOR5 LARS2 LDAF1 LDAH LDLR LDLRAD4 LFNG LHPP LIAT1 LILRA3 LILRA6 LILRB2 LIMA1 LIMD2 LIN7C
LINC00102 LINC00115 LINC00324 LINC00467 LINC00482 LINC00526 LINC00852 LINC00921 LINC01816 LINC02913 LIPA LIPN LIPT1 LMAN1 LMLN LOC100128398 LOC100128822 LOC100129083 LOC100130298 LOC100130581 LOC100130950 LOC100131067 LOC100131089 LOC100131096 LOC100131733
LOC100133091 LOC100133445 LOC100134368 LOC100144603 LOC100189589 LOC100268168 LOC100272228 LOC100286793 LOC100287765 LOC100287814 LOC100289561 LOC100293516 LOC100294362 LOC100306951 LOC100505666 LOC100505678 LOC100505681 LOC100505687 LOC100506023 LOC100506083 LOC100506190 LOC100506428 LOC100506469 LOC100506660 LOC100506757
LOC100507053 LOC100507066 LOC100507462 LOC100507466 LOC100507589 LOC100630923 LOC100652791 LOC144438 LOC145474 LOC147804 LOC148189 LOC148413 LOC150197 LOC152225 LOC158572 LOC202781 LOC219347 LOC220729 LOC257358 LOC283143 LOC283663 LOC283922 LOC284276 LOC284385 LOC284801
LOC286367 LOC286467 LOC339290 LOC340037 LOC344967 LOC375190 LOC386597 LOC399815 LOC400752 LOC401588 LOC439949 LOC440288 LOC441242 LOC550643 LOC554206 LOC641467 LOC642361 LOC642852 LOC645431 LOC645513 LOC647979 LOC652276 LOC654342 LOC678655 LOC729013
LOC729156 LOC731223 LOC96610 LONRF1 LOXL3 LPAR6 LRRC14 LRRC37A3 LRRC41 LRRC42 LRRC45 LRRC46 LRRC61 LRRCC1 LRRIQ3 LRRTM2 LRWD1 LSM11 LSM3 LTO1 LXN LY86 LYAR LYRM1 LYRM2
LZTR1 M6PR MAGEH1 MAIP1 MAN2A2 MAN2B1 MAN2B2 MAP10 MAP3K13 MAP3K4 MAP4K1 MAP4K2 MAPK7 MARCHF3 MARS2 MAST2 MBD4 MBLAC1 MCAT MCEE MCM10 MCM3AP MCM8 MCM9 MCOLN1
MCRIP2 MDH2 MDN1 MEAF6 MEAK7 MECR MED1 MED16 MED25 MED31 MEGF8 MESTIT1 METTL25 METTL26 METTL2B MFN1 MGC12916 MGC72080 MGLL MIB2 MIEN1 MIER3 MIGA2 MIR1184-1 MIR1184-2
MIR1184-3 MIR1277 MIR1282 MIR1307 MIR1322 MIR1538 MIR17 MIR18A MIR1908 MIR19A MIR19B1 MIR20A MIR22 MIR2276 MIR3064 MIR3177 MIR3183 MIR3188 MIR3202-1 MIR3202-2 MIR320A MIR330 MIR339 MIR3648-1 MIR3656
MIR3687 MIR374B MIR374C MIR3936HG MIR3944 MIR3973 MIR421 MIR4258 MIR4312 MIR4485 MIR4489 MIR4492 MIR4513 MIR4518 MIR4519 MIR4657 MIR4659A MIR4659B MIR4691 MIR4745 MIR4749 MIR4752 MIR4766 MIR4799 MIR550A3
MIR553 MIR564 MIR574 MIR589 MIR604 MIR628 MIR663A MIR663B MIR762 MIR766 MIR92A1 MIR938 MIS18A MITD1 MKKS MLLT10P1 MMAA MMACHC MMD MNAT1 MOGS MON1A MORN3 MPHOSPH9 MPI
MPND MPST MPV17 MPV17L2 MPZL3 MRM3 MROH6 MRPL10 MRPL11 MRPL15 MRPL19 MRPL30 MRPL38 MRPL39 MRPL4 MRPL41 MRPL43 MRPL46 MRPL49 MRPL58 MRPL9 MRPS11 MRPS12 MRPS15 MRPS17
MRPS21 MRPS23 MRPS24 MRPS26 MRPS33 MRTO4 MSH2 MT2A MTFMT MTFR1 MTG1 MTHFR MTHFSD MTIF2 MTMR1 MTMR2 MTMR8 MTOR MTRES1 MTRF1 MTRNR2L3 MTX2 MUL1 MUTYH MVB12A
MVD MYBL2 MYH7B MYL12B MYL6 MYL6B MYLK-AS1 MYNN MYPOP MZT2B N4BP2 NABP1 NADK2 NAGA NAGLU NAPRT NAXE NBEAL1 NBPF1 NBR2 NCF1C NCKIPSD NDRG3 NDST1 NDUFA1
NDUFA3 NDUFA7 NDUFAF1 NDUFAF5 NDUFB7 NDUFB8 NDUFS5 NDUFS7 NDUFV1 NEDD4L NEK1 NEK3 NEMP1 NEURL2 NFAT5 NFKB2 NFKBIB NFKBID NFU1 NFXL1 NHLRC1 NHP2 NKAPD1 NKAPP1 NLE1
NLRX1 NNAT NOC2L NOL6 NOP53 NPHP3-AS1 NPL NPRL3 NQO2 NR1H3 NR2C2AP NR2F6 NSA2 NSMCE1 NSMCE4A NSUN5 NT5C NTHL1 NUBP1 NUBPL NUDT15 NUDT16L1 NUDT18 NUDT19 NUP133
NUP188 OAS3 OASL OCEL1 ODF2 ODF2L ODR4 OFD1 OGFOD2 OGFOD3 OLIG1 OPA3 ORC1 OSBPL7 OSGEP OTUD5 OTUD6B OVCA2 OXNAD1 PA2G4P4 PABIR1 PABPN1 PAK4 PAN2 PAQR3
PAQR7 PARP16 PARP2 PARP6 PARP9 PARPBP PARS2 PASK PCED1A PCOTH PDCD5 PDE4DIP PDIK1L PDLIM2 PDXDC2P PDZD7 PEAK1 PEAK3 PEBP1 PECAM1 PECR PEMT PET100 PEX10 PEX12
PEX26 PEX3 PEX39 PEX6 PEX7 PFN4 PGAP6 PHB1 PHB2 PHETA2 PHF11 PHF13 PI4K2A PI4K2B PIGH PIGO PIGZ PIH1D1 PIK3IP1 PILRB PIM2 PIM3 PIMREG PIN4 PIP4K2C
PITPNM1 PKMYT1 PKNOX1 PLCXD1 PLD3 PLEKHM1P1 PLEKHM3 PLIN2 PLIN3 PLK3 PLK4 PLOD1 PLPPR3 PM20D2 PMEL PMM1 PMPCA PMS1 PMS2 PMS2P4 PNPLA4 PNPO PODNL1 POFUT2 POGLUT1
POLD1 POLDIP2 POLH POLL POLR1A POLR1C POLR1E POLR2C POLR2F POLR2H POLR2J3 POLR2J4 POLR2M POLR3D POLRMT POM121C POP4 POP5 POP7 PPCS PPDPF PPIE PPIL6 PPME1 PPP1CA
PPP1R14B PPP1R3D PPP1R7 PPP2R3B PPP2R3C PPP2R5B PPP6R2 PQBP1 PRADC1 PRDX6 PRELID2 PREPL PRICKLE3 PRKCI PRKCQ PRKCSH PRKD2 PRMT7 PRPF38A PRPF6 PRPF8 PRSS57 PRTN3 PRXL2A PSMB6
PSMC4 PSMC5 PSME3 PSMG3 PSMG3-AS1 PSMG4 PSPC1 PTCD1 PTCD3 PTDSS2 PTER PTGIR PTGS2 PTMA PUS1 PVR PWP1 PXMP4 PXYLP1 QARS QDPR QNG1 QPRT R3HCC1 RAB33A
RAB39A RAB3A RAB4B RAB4B-EGLN2 RABEPK RAD1 RAD51B RAD51C RAD54L2 RAD9A RAMAC RASAL3 RAVER1 RBAK RBAK-RBAKDN RBBP4 RBBP7 RBM41 RBM42 RBM45 RBM8A RBMS2 RCC1L RDH11 RECQL
RECQL4 RETN RFC3 RFX2 RFX3 RFXANK RHOV RHPN1 RHPN1-AS1 RIC8A RIN1 RING1 RMDN3 RMND5B RNASE2 RNASE3 RNASEH1 RNASEH1-DT RNASEH2A RNF103-CHMP3 RNF113A RNF123 RNF214 RNF216P1 RNF25
RNF31 RNF44 ROCK1P1 RPA1 RPAP1 RPAP3 RPL10 RPL12 RPL13AP6 RPL18 RPL23AP53 RPL24 RPL26L1 RPL37A RPP25L RPPH1 RPS21 RPS25 RPS27A RPS27L RPS28 RPS6KB2 RPUSD1 RPUSD2 RPUSD3
RRN3 RRN3P1 RRN3P2 RRP36 RRP7A RRP7BP RRP9 RSPH3 RTL10 RTL6 RTL8A RTL8C RTN1 RTP4 RUSC1-AS1 RUSF1 RUVBL1 RUVBL2 RWDD2B RWDD3 RXYLT1 S100A2 S100A8 S100A9 S100PBP
SAMM50 SARS2 SAT2 SBDS SCAND1 SCAPER SCARF1 SCARNA15 SCARNA16 SCARNA22 SCCPDH SCLY SCO1 SCRIB SDC4 SDCBP2 SDHAF4 SDHAP1 SDHC SDHD SEC14L1 SEC61B SECTM1 SELENOO SELENOW
SEMA4A SERAC1 SERINC4 SESN2 SET SETDB1 SF3B2 SF3B4 SF3B6 SFXN2 SFXN3 SH3BP1 SHFL SHPK SHQ1 SIGLEC12 SIGLEC14 SIGMAR1 SIKE1 SIN3A SIPA1L3 SIRT2 SIRT5 SLC16A13 SLC16A6
SLC17A5 SLC22A5 SLC25A10 SLC25A12 SLC25A14 SLC25A16 SLC25A35 SLC25A39 SLC25A42 SLC25A45 SLC25A5-AS1 SLC25A53 SLC25A6 SLC29A1 SLC30A6 SLC35A3 SLC35B1 SLC35E3 SLC37A3 SLC38A6 SLC38A9 SLC39A3 SLC3A2 SLC44A2 SLC4A1AP
SLC4A2 SLC52A2 SLC60A2 SLC66A1 SLC67A2 SLC68A1 SLC7A6OS SLC9A6 SMARCD1 SMG6 SMIM10 SMPD1 SMPD2 SMYD4 SMYD5 SNAI3-AS1 SNAP47 SNAPC4 SNAPIN SNF8 SNHG1 SNHG11 SNHG20 SNORA10 SNORA11B
SNORA13 SNORA15 SNORA16A SNORA16B SNORA17A SNORA17B SNORA24 SNORA26 SNORA28 SNORA2A SNORA31 SNORA3A SNORA44 SNORA52 SNORA55 SNORA5B SNORA5C SNORA6 SNORA60 SNORA61 SNORA64 SNORA71C SNORA71E SNORA72 SNORA75
SNORA7B SNORA80A SNORD100 SNORD101 SNORD105 SNORD105B SNORD110 SNORD126 SNORD139 SNORD15B SNORD1C SNORD20 SNORD25 SNORD26 SNORD27 SNORD28 SNORD35B SNORD37 SNORD38A SNORD42B SNORD44 SNORD45B SNORD46 SNORD52 SNORD58A
SNORD58B SNORD65 SNORD68 SNORD72 SNORD75 SNORD76 SNORD77 SNORD78 SNORD82 SNORD87 SNORD88A SNORD88B SNORD9 SNORD98 SNORD99 SNRPD2 SNRPD3 SNX32 SNX8 SOCS4 SORD SOWAHD SP4 SPAG5 SPCS1
SPHK2 SPIN2B SPMIP4 SPOUT1 SPRTN SPRYD4 SPRYD7 SPTAN1 SQLE SRM SRP14 SRP68 SRP72 SRR SRRD SSNA1 SSR4 SSRP1 ST20-AS1 ST6GALNAC6 STARD4 STEAP4 STEEP1 STK11 STK11IP
STK36 STOML2 STRIP1 STX5 STX8 STXBP4 STYXL1 SUFU SUMO1P3 SUOX SUPT7L SVBP SYCE3 SYVN1 TACO1 TACSTD2 TAF13 TAF5 TAF6L TAF8 TAPBPL TARBP2 TARS2 TAS2R30 TAS2R60
TASL TBC1D31 TBC1D32 TBC1D7 TBCC TBCE TBCK TBL3 TBX6 TCEAL1 TCEAL3 TCEAL8 TCEAL9 TCEANC2 TCTN3 TECPR1 TEKT4P2 TERF1 TERF2 TERF2IP TESK2 TEX261 TFB1M THADA THAP5
THEM6 THOC5 THYN1 TIGD2 TIMCC TIMM10B TIMM17A TIMM17B TIMM23 TIMM29 TIMM8B TIMM9 TIPE1 TLE5 TLNRD1 TLR10 TLR5 TMCO4 TMED3 TMED4 TMEM101 TMEM107 TMEM120B TMEM128 TMEM138
TMEM144 TMEM147 TMEM14C TMEM169 TMEM177 TMEM18 TMEM208 TMEM209 TMEM219 TMEM234 TMEM238 TMEM41A TMEM42 TMEM43 TMEM59 TMEM80 TMEM8B TMEM9 TMEM91 TMOD4 TMSB4X TMTC3 TNFAIP1 TNFAIP2 TNFRSF14
TOB2P1 TOGARAM1 TOMM22 TOMM6 TOMM7 TOP1MT TOPBP1 TOR3A TP53I11 TP53I3 TP53TG1 TPGS1 TPGS2 TPK1 TPPP3 TPR TPRG1L TRAF1 TRAIP TRANK1 TRAPPC2 TRAPPC2B TRAPPC4 TRAPPC5 TRIB1
TRIM21 TRIM71 TRIP6 TRMT11 TRMT2B TRMT5 TRMT6 TRMT61A TRNAU1AP TROAP TSC2 TSC22D1 TSFM TSGA10 TSPAN17 TSPAN2 TSPAN31 TSPAN33 TSPYL4 TSSC4 TST TTC23 TTC27 TTC31 TTC38
TTC4 TTC9C TTLL3 TTLL5 TUBA1A TUBA1B TUBA1C TUBGCP4 TUFM TUT1 TVP23B TWNK TWSG1 TXLNG TXNRD2 TYMS TYW1 TYW1B TYW5 UAP1 UBE2D3 UBE2Q2 UBL4A UBL5 UBL7
UBLCP1 UBR4 UBR7 UBXN8 UEVLD UFSP2 UGDH UNC45A UNKL UPF3A UPF3B UPK3A UQCC1 UQCC2 UQCR10 UQCRC2 UQCRH UQCRQ UROD UROS USE1 USP1 USP27X USP30 USP40
UTP14A UTP15 UTP20 VAT1 VCF2 VIPAS39 VMA12 VNN3P VPS11 VPS16 VPS25 VPS35L VRK2 VSTM1 VWA5A WARS1 WARS2 WASHC2C WASHC3 WBP1 WBP2NL WDCP WDHD1 WDR18 WDR24
WDR25 WDR59 WDR70 WDR76 WDR83 WDR90 WIPI1 WNT5B WRAP73 XAB2 XKR5 XKR8 XPC XPO5 XRCC1 XRCC6 XRN2 YIF1A YIF1B YIPF1 YIPF2 YIPF3 YJU2B YY1AP1 ZBED8
ZBED8L ZBTB20 ZBTB21 ZBTB39 ZBTB49 ZC3H12D ZC3H8 ZC3HC1 ZCCHC9 ZDHHC12 ZDHHC14 ZDHHC18 ZDHHC24 ZFAND2B ZFHX3 ZFP82 ZFP90 ZFYVE19 ZKSCAN4 ZMAT5 ZMPSTE24 ZMYND11 ZNF132 ZNF14 ZNF155
ZNF16 ZNF17 ZNF174 ZNF197 ZNF2 ZNF20 ZNF205 ZNF205-AS1 ZNF211 ZNF213 ZNF219 ZNF224 ZNF225 ZNF227 ZNF23 ZNF234 ZNF252P ZNF252P-AS1 ZNF266 ZNF268 ZNF28 ZNF280C ZNF282 ZNF283 ZNF318
ZNF322 ZNF324 ZNF337 ZNF343 ZNF345 ZNF35 ZNF354C ZNF37A ZNF37BP ZNF385A ZNF398 ZNF420 ZNF425 ZNF426 ZNF428 ZNF436 ZNF436-AS1 ZNF45 ZNF467 ZNF468 ZNF480 ZNF486 ZNF487 ZNF493 ZNF503-AS2
ZNF506 ZNF510 ZNF519 ZNF546 ZNF547 ZNF548 ZNF552 ZNF557 ZNF559-ZNF177 ZNF561 ZNF567 ZNF57 ZNF581 ZNF583 ZNF584 ZNF585B ZNF589 ZNF593 ZNF594 ZNF600 ZNF606 ZNF613 ZNF614 ZNF615 ZNF619
ZNF623 ZNF624 ZNF630 ZNF649 ZNF671 ZNF674 ZNF684 ZNF688 ZNF691 ZNF696 ZNF70 ZNF701 ZNF702P ZNF703 ZNF71 ZNF747 ZNF749 ZNF761 ZNF764 ZNF765 ZNF772 ZNF773 ZNF778 ZNF782 ZNF785
ZNF786 ZNF790 ZNF8 ZNF808 ZNF814 ZNF815P ZNF823 ZNF839 ZNF841 ZNF845 ZNF846 ZNF875 ZNG1B ZNG1C ZNG1E ZNHIT2 ZNHIT3 ZP3 ZSCAN12 ZSCAN21 ZSCAN26 ZSCAN29 ZSCAN32 ZSCAN9 ZSWIM3

Gene list: H3K79me2 CD14-positive monocyte hg19
